Organism: Arabidopsis thaliana
Source: Plant Cistrome DAP-seq (O'Malley et al. 2016)
Assay: DAP-seq on PCR-amplified, unmethylated leaf genomic DNA
Peaks: 2667
Target rule: peak summit from 1,000 bp upstream to 200 bp downstream of the gene start

Genes with a peak near their start (1053):
AT1G24580, AT5G55460, AT2G36130, SIB2, SQE2, AT2G24410, SIRANBP, ALS3, AT3G58610, AT5G18800, AT5G19300, ENO1, AOX1A, AT1G76965, AT2G34360, AT3G49100, AT3G45770, PRORP2, AT3G59068, ASHR2, AT4G13010, AT3G03920, AT1G11930, PHB4, AT4G37380,
AT5G06810, FOLT1, AT3G10526, AT5G60030, AT3G02530, AT2G45920, AT5G16420, AT1G15125, AT3G58600, AT2G31018, AT1G73550, INDH, AT4G12240, AT4G04925, PHT3;1, CLH1, AT3G05230, SP1L4, NRT1.1, GAMMA-TIP, ENODL2, UGT71C3, AT5G62200, AT5G67411, AT4G38781,
AT4G24880, AT5G67090, MEF19, AT2G31410, AT1G55140, EMB2369, ABCG32, BON2, AT1G79915, AT1G49870, AT4G30390, AT3G18230, AT3G02080, AT1G62422, AT5G08050, AT1G21327, RLP26, AT3G44830, AGL43, CYP38, ZPR3, AT5G66390, AT4G14820, AT1G27880, ARFD1A,
SAR1, AT2G45780, AT1G50510, AT3G11950, AT1G80780, AT4G16915, ARIA, ALN, AT4G26990, AT5G63000, RAE1, AT5G61412, AT5G10890, AT3G49080, AT1G53785, IAA7, MRPL11, AT1G03280, AT4G24175, XCT, LRX3, AT2G22530, RARE1, HVA22K, AT2G04090,
PSAT, 2-Cys Prx B, AT4G00585, AT3G01720, CLL1, AT4G34310, AT2G01023, AT1G23037, RABA2c, AT3G26580, PRD1, AT1G55240, AT3G28330, AT5G50890, LBD11, AT3G06545, ENODL16, AT5G06110, AT5G43960, AT3G58110, UGT85A7, AT5G42092, PHB3, AT2G28990, AT5G47090,
WRKY7, AT1G49650, bZIP16, FEI1, AT2G30550, PRS3, AT5G66090, AT1G67430, DEAR2, AT1G25275, AT1G78280, HPL1, LPPbeta, SYP42, AT5G60840, PYL13, NAF1, AT1G44770, PIN4, GEM, AT4G16900, E2F3, GSTU13, GGPS4, RBL1,
AT3G56780, AT5G22120, AT4G00085, AT4G11790, AT3G45740, AT1G52220, AT3G06470, AT5G54940, MED22B, AT3G57700, NRAMP1, AT4G20095, AT4G39570, AT1G52320, XTH24, AT5G63520, AT1G62970, AT5G08780, TBL45, CDKC2, AT1G11540, U11/U12-31K, SOS5, AT1G48570, PERK14,
PME3, AT3G60410, AT3G45880, FUS6, IPP2, AT1G16220, AT1G77480, AT5G67170, AT5G17262, NTMC2T5.1, CCS, NRPB5, AT2G28460, AT1G01920, TOM5, AT1G51370, AT1G78910, AT3G54630, AT1G78850, MAML-4, SAUR21, AT5G23250, AT1G33250, AT1G31410, AT5G40847,
NRAMP3, PRA1.E, AT5G27980, EXPA9, AT1G27570, AT1G12630, UDG4, AT1G09900, Y14, AT2G17360, PLL1, PPa6, KRP2, AT5G64320, AT5G60820, AT5G57567, RIC7, PSAH2, ABCI7, AT1G02370, AT3G02430, MGT4, AT5G63010, AT1G80325, AT1G62181,
AT5G47690, AT5G27410, AT3G54625, CYP97B3, GCH, AT5G19900, ZEU1, AT2G21960, AT4G09649, AT3G10680, AT3G44070, AT1G19680, AT5G63690, RPSAb, AT4G15890, AT1G65080, AT4G15885, AT2G01010, AT4G02200, BAM6, AT5G42420, EXO70B2, ATPUP13, AT3G58760, AT2G35460,
EPS1, AT3G24516, RANGAP2, AT2G23820, TMN1, PME38, MSL6, LSF1, PP2-B1, AT1G76590, AT2G47870, AT1G47271, WRKY24, AT3G61010, EMB2219, AT1G23390, AT2G31920, AT3G16710, ftsh10, emb2742, PABN1, CIPK18, PGM, TPS11, AT5G62080,
UGT85A4, AT1G27060, NTM1, ORG1, AT1G52750, DEG15, NF-YC7, AT3G13275, AT3G45110, AT5G65340, STE1, AT3G03150, OTP43, ABCB29, PFK2, AT2G13440, cICDH, NTT, AT5G49280, AT1G08165, DRS1, Tic20-V, AT2G18900, COL5, AT4G16748,
AT3G22350, CYP71B36, AT1G53325, UNE11, NF-YA6, AT5G20370, AT3G01705, AT5G16410, AT1G70750, AT4G13720, BBX16, AT3G54510, AT3G19360, AT5G59770, AT1G80750, TRM25, AT1G68500, AT1G06925, AT2G40765, AT5G24000, AK-LYS1, AT3G52765, AT5G51440, AT3G19400, HKL1,
AT3G05570, PIN1, RSR4, AT3G03456, APC1, NIC2, AT1G34315, AT5G01670, AT5G24500, AT2G28600, AT1G33415, FIP1, AT1G60230, AT3G08630, AT5G17630, CalS7, AT3G29300, AT1G53633, AT3G53580, AT1G70220, AT1G14686, AT2G47250, RIN4, AT4G27530, AT5G14050,
AT3G23460, IM, AT5G40645, RPT4A, AT3G58020, PDLP7, CKX3, AT3G52390, AT5G65615, AT3G19630, AT3G49210, AT1G15810, UBC32, AT5G27990, TOC159, TERT, AR401, AT5G14860, CSP41A, AT2G43140, AT1G03540, AT3G09585, AT4G26950, AT3G09060, AT5G63080,
AT2G37870, AT5G22355, AT3G09630, ATZW10, LPA3, AT1G11630, FIB2, AT2G21237, AKR4C11, STT3A, AT3G01060, ORP1A, AT3G07910, AT1G13380, AT1G15150, CFIM-25, AT2G38330, SLP1, AT1G75000, AT1G79870, AT3G02420, AT4G33355, GLT1, AT1G26100, cPT1,
AT5G41760, AMT1;4, AT5G27330, GIK, AT4G18300, AT3G04210, OMR1, TMN7, AT3G09430, SUVH6, BXL1, ATH9, AT2G30985, SKOR, AT5G27390, AT2G41130, ABCG31, EMB3143, AT4G02370, AT2G20360, AT3G06142, TOM40, AT4G00590, SAR3, DGK7,
AT1G27090, AT2G35920, AT5G09655, AT4G19970, NAC086, ASB1, LIP2, AT1G72740, AT2G36210, NPX1, AT1G15530, CPNIFS, IMD2, AGP23, CKX7, NTRC, AT5G53820, PR4, SEF, AT3G04854, AT1G07500, COL2, AT3G51450, AT2G34970, AT1G04445,
XXT4, AT5G55720, DI21, AT3G01830, AT5G17070, NUDT18, AT1G04945, AT5G08055, MEE4, AT5G12920, LSP1, AT4G03100, SKdZeta, AT4G01995, AT3G03160, GMII, AT3G48620, AT2G32415, DER2.1, AT5G67430, AT5G47030, AGO2, SDH2-2, EXO84B, ATP3,
AT3G61680, AT5G66080, AT1G13610, AT1G32420, CSD2, AT2G30300, AT1G15900, RIE1, AT5G43420, AT4G14226, AT1G73050, AT5G65550, AT4G21820, AT1G62790, ADK1, OSM34, CRCK2, PRR7, MAK10, AT3G56870, AT1G21070, SYN1, AT5G55580, AT1G01760, CRR21,
AT5G02960, AT5G60460, AT1G04770, AT3G11591, AT2G36200, AT3G28200, ATRPAC42, B73, AT1G56140, LACS6, AT5G07135, AT2G30000, AT3G13030, AT3G02930, AT2G41225, AT5G01175, AT3G43583, UBC28, ZAT7, Phox4, AT3G55680, AT1G24040, AT4G26600, SKIP6, AT5G67290,
AT4G25386, AT5G27340, AT5G43590, AT1G32660, CRD1, HLS1, AT5G32440, MSRA5, MYBC1, AT5G44310, AT5G02815, EMB1687, UBP7, AT5G41750, AT2G34585, AT5G12010, PDC2, AT3G01620, AT2G08986, AT1G01910, AMT1;3, AT1G56130, AT1G72110, AT2G41120, AT3G17152,
AT2G43780, AT3G52860, NTRA, AT1G65020, AT1G79120, AT1G16430, AT3G27416, AT5G24570, PTP1, AT1G18680, GSL1, SK20, AT1G09730, SRO2, ELM1, AT1G14430, AT2G21190, AT1G06840, AT1G18270, ATRER1C1, AT1G71370, CaS, CINV1, OFP12, AT3G18310,
PAP22, TRM10, PLIM2c, AT1G14205, GPP1, PMM, ROS3, AT2G44730, AT2G23110, AT2G01021, AT1G44780, AT3G60200, AT3G01340, ELF9, DEG14, AT2G43590, AT3G15251, SPPL5, AT3G58660, AT3G08640, AT2G01480, AT4G26810, AT3G02390, AT5G16860, AT3G01630,
AT3G02645, MEE15, AT3G55580, AT5G24593, ARP6, AT1G47497, AT2G33847, CYCA3;2, AT1G76270, AT1G53780, AT1G24050, AT2G30560, BRXL1, XXT3, AT3G49490, AT2G11005, GILP, CSP3, Tic20-I, AT4G19940, AT2G01422, AT1G10980, GulLO4, PSAO, GLDH,
AT5G61340, AT1G69070, AT2G16510, HIT3, AT5G09540, AT2G34580, ERF71, AT5G26673, APR2, AGO3, AT4G25070, AT3G16300, ATSTE14B, ABCA1, ATPD, AT2G41705, FH4, LOX1, FC1, AT5G26330, PUM17, ABCG12, AT5G06120, GAUT3, AT4G33940,
MPK6, AT2G35540, AT2G19630, AT4G32250, AT2G43460, G6PD2, AT2G02061, AT2G23672, AT5G63085, AT1G44224, AT5G11230, AT1G51580, MIR848, PCFS4, AT3G61240, AT3G23940, AT4G33930, AT1G36745, AT1G08280, CSLB01, AT5G07140, AT5G19050, AT2G29810, AT5G10340, PHT3;3,
PEX13, AT1G55205, NAGS2, AT5G14680, AT3G05250, AT3G02740, AT5G57890, SLAH2, AT1G65070, NCED3, EYE, AT5G37050, AT1G08390, ABI5, LFY, SNRK2.4, XTH12, AT1G77550, AT3G50140, AT5G14850, AT4G38790, AT4G03950, AT2G35450, LTPG1, AT1G80170,
GPDHp, AT5G28615, AT4G07786, AT3G25580, AT1G11640, AT1G64680, UCC2, AT1G32172, PHOT2, HA5, IMD1, LUL4, AT1G74240, AT4G28020, AT1G77570, AT5G09560, AT5G59970, AT1G24350, ENODL17, LEW3, AT1G78400, AT2G23100, IQD30, AT1G79420, TIP,
AT3G50790, AT2G18200, UPL1, HAP6, AT3G01820, AT5G19370, BZIP25, NAC004, AT5G18180, AT3G55690, PRF5, VIP3, AT3G50030, AT3G01313, AT5G02180, AT5G62650, AT3G43250, AT2G40760, AT5G08770, AT4G02655, AT3G02065, APK2A, ENODL7, PAM68, AT1G80720,
AT5G04160, CCR2, AT3G10060, AT2G46900, AT3G24710, AT3G02760, XT1, PSBR, AT5G19890, OTC, AT5G58480, ERF10, AT3G62200, AT5G65220, AT3G46600, AT5G45200, AT4G19150, HRD, AMT1;1, AT4G11270, PIRL8, AT1G21520, AT5G21960, AT3G57480, CNGC18,
LST8-1, HIT1, AUG7, HP6, ENODL19, AT1G75335, AT5G21970, RPE, AT1G80831, ATCHX8, HRS1, AT1G80060, NHL25, AT1G29740, AT2G48080, CMT2, AT5G41940, AT1G74929, AT2G24060, AT3G05937, AT3G58140, KCS11, KT5, HDG12, AT3G42660,
XPO1A, AT4G02820, AGO1, SEH1H, ATGSTF13, GlcNAc1pUT1, AT2G01554, AT3G63400, AHG2, RFNR1, NBP35, AT3G48800, MYB1, AT5G25800, WRKY38, GAF1, AT5G06280, SOX, AT1G48750, AT3G26700, AT5G22870, PRMT4B, RPL3B, AT1G56220, ZF3,
LFR, AT3G60270, AT2G47960, AT2G22201, AT5G52070, NAP7, AT59, AT3G02790, AT4G15980, AT1G20300, PP2-A1, EIF2, AT1G03106, AT2G21690, TRM82, TIP2, SUS2, FHIT, AT4G27980, NF-YA3, AT3G21755, emb1473, AT3G26610, PREP2, CYP71B21,
AT5G27400, HSP1, AT1G13910, AT2G35605, ATOEP16-2, AT2G41020, AT1G19960, AT2G32600, AT1G12030, E12A11, AT1G15540, AT3G61790, VSR7, AT3G44400, AT5G52380, TOM22-V, AT2G23540, LSU1, XTH13, EDA9, AT1G33840, AT2G04940, NIR1, AT3G16990, TIM9,
AT5G16235, AT3G56770, FHY1, AT5G06210, ELF7, AT1G20290, ASG3, AT1G78990, HMA5, AT2G47530, AT1G71180, FDM1, AT3G44006, GDU5, AT5G18790, PAC, SUVR4, DL1E, CLPB3, AT4G13500, TOM7-2, PDE247, AFH14, ELO3, NRPC1,
AT2G25800, PYL7, ZFP8, FTRA1, AT1G65230, MKK5, AT3G01311, E1 ALPHA, AT4G32510, RSW10, EXPB2, AT3G21215, AT1G53330, emb1967, AT2G46200, AT3G26130, AT2G22360, AT3G11960, AT2G21700, AT5G64640, MYC3, IMS1, AT4G16215, ASA1, AT5G55600,
AT5G21060, AT1G32650, AT2G42720, AT5G56670, AT4G38780, GDI, AT3G48810, HSFB4, PI4K GAMMA 7, AT2G44735, SPDS2, AT4G14170, AT3G27420, AT3G04721, PDS1, AT1G19240, SK21, AT3G09410, MRB1, EIF3B-2, SKS2, LSU3, AT3G13277, AT2G23940, AT2G45315,
AT3G06390, AT1G55890, AT1G74456, UGP1, SPP, AT1G04930, AT3G01316, AT4G01593, AT3G01920, ALKBH2, PUM16, UGE2, AT1G55880, PDIL5-1, PP2-B11, AT2G25640, EXL2, AT3G22980, AT4G16260, AT3G13740, SYNC3, AT1G02960, AT1G47310, MS5, AT3G50895,
SPPL4, AT4G14240, OGG1, AT5G04970, AT5G47930, SHW1, AT3G13800, VPS35C, AT3G01520, RHB1A, MC8, ENODL18, RAP2.9, AT2G17350, FUT12, AT1G03150, AT2G46930, AT3G48425, AT4G16155, SIR, AT1G03740, LBD4, TAPX, AT3G14740, PSKR2,
AT4G28564, LTI30, BGLU3, CDC48C, CLC-E, AT4G20760, AT4G31010, AT4G09160, AT5G55060, AT4G13590, AT4G30780, AKR2, AT5G54970, SYNC1, AT1G56060, CIPK26, AT3G04650, CKB1, NRAMP6, AT2G43090, AT2G35580, AT5G05370, ATERDJ3A, PAP23, AT2G25760,
AT4G35725, AT5G02450, AT1G51550, SGA2, AT1G78265, PSAH-1, AT3G62710, AT5G49138, AT1G71850, AT1G74453, CAT5, AT3G52470, RHA3A, AT1G53640, AT2G34530, ACD11, AT2G01020, AT1G03810, TRXF1, AT5G18525, CSLE1, GSTF10, ACR11, FRI, AT2G16586,
AT5G53440, SR34b, GA3OX4

Regulon: ERF1 binding targets
Family: AP2EREBP
Product: ethylene response factor 1
GEO sample: GSM1925082
